# positive regulation of ferroptosis

Organism: Dictyostelium discoideum
Source: Gene Ontology annotations
Aspect: biological process
Evidence codes: ISS sequence or structural similarity

Any process that activates or increases the frequency, rate or extent of ferroptosis.

Genes annotated directly (1):
- tmem164 (TMEM164 family protein): involved in, ISS

Identifier: GO:0160020
Parent terms: is a positive regulation of programmed cell death; is a regulation of ferroptosis
Regulates: positively regulates ferroptosis
